# xenobiotic transport

Organism: Danio rerio
Source: Gene Ontology annotations
Aspect: biological process
Evidence codes: IEA electronic annotation

The directed movement of a xenobiotic into, out of or within a cell, or between cells, by means of some agent such as a transporter or pore. A xenobiotic is a compound foreign to the organism exposed to it. It may be synthesized by another organism (like ampicilin) or it can be a synthetic chemical.

Genes annotated directly: involved in, IEA (9):
wu:fb13g09 abcc4 abcg2d abcg2c abcc10 abcc3 abcc1 abcg2a abcc12

Further genes annotated to more specific terms (5):
slc37a3, slc47a1, slc47a2.1, slc47a2.2, slc47a5

Identifier: GO:0042908
Parent terms: is a transport
Child terms with annotated genes: xenobiotic transmembrane transport (1); xenobiotic export from cell (4); xenobiotic transport across blood-brain barrier (1)
